Organism: Homo sapiens
Source: Harmonizome dataset Phosphosite Textmining Biological Term Annotations
Set type: biological term
Association: protein-biological term associations by occurrence of biological term in abstracts of publications describing phosphosite on protein
Measurement: association by text-mining

Genes (84):
- NHERF1 (NHERF family PDZ scaffold protein 1)
- CNP (2',3'-cyclic nucleotide 3' phosphodiesterase)
- HSPB1 (heat shock protein family B (small) member 1)
- CNN3 (calponin 3)
- SLC6A4 (solute carrier family 6 member 4)
- MEF2C (myocyte enhancer factor 2C)
- GUCY1A1 (guanylate cyclase 1 soluble subunit alpha 1)
- SPTBN1 (spectrin beta, non-erythrocytic 1)
- RPS6 (ribosomal protein S6)
- NCF1 (neutrophil cytosolic factor 1)
- KLF16 (KLF transcription factor 16)
- PPP1R14A (protein phosphatase 1 regulatory inhibitor subunit 14A)
- GNAQ (G protein subunit alpha q)
- TGFBR2 (transforming growth factor beta receptor 2)
- PRKAA1 (protein kinase AMP-activated catalytic subunit alpha 1)
- TNNI3 (troponin I3, cardiac type)
- CKAP4 (cytoskeleton associated protein 4)
- C3 (complement C3)
- CNN1 (calponin 1)
- HTR2C (5-hydroxytryptamine receptor 2C)
- RASGRF1 (Ras protein specific guanine nucleotide releasing factor 1)
- PLN (phospholamban)
- SLC14A2 (solute carrier family 14 member 2)
- ACACA (acetyl-CoA carboxylase alpha)
- SLC1A2 (solute carrier family 1 member 2)
- MYLK (myosin light chain kinase)
- CAMK2B (calcium/calmodulin dependent protein kinase II beta)
- EEF2K (eukaryotic elongation factor 2 kinase)
- IGFBP1 (insulin like growth factor binding protein 1)
- KCNJ3 (potassium inwardly rectifying channel subfamily J member 3)
- SLC2A4 (solute carrier family 2 member 4)
- LNPEP (leucyl and cystinyl aminopeptidase)
- EZR (ezrin)
- TRPC6 (transient receptor potential cation channel subfamily C member 6)
- PDC (phosducin)
- KCNJ8 (potassium inwardly rectifying channel subfamily J member 8)
- BDKRB2 (bradykinin receptor B2)
- EGFR (epidermal growth factor receptor)
- CDK9 (cyclin dependent kinase 9)
- TTK (TTK protein kinase)
- H3-3A (H3.3 histone A)
- ADRB2 (adrenoceptor beta 2)
- EIF4EBP1 (eukaryotic translation initiation factor 4E binding protein 1)
- IRS1 (insulin receptor substrate 1)
- GYS1 (glycogen synthase 1)
- SGO1 (shugoshin 1)
- NDUFS4 (NADH:ubiquinone oxidoreductase subunit S4)
- PPP1R3A (protein phosphatase 1 regulatory subunit 3A)
- MARCKS (myristoylated alanine rich protein kinase C substrate)
- DNAJC5 (DnaJ heat shock protein family (Hsp40) member C5)
- EIF4E (eukaryotic translation initiation factor 4E)
- SLC24A2 (solute carrier family 24 member 2)
- STC2 (stanniocalcin 2)
- OPRK1 (opioid receptor kappa 1)
- EPB41 (erythrocyte membrane protein band 4.1)
- GAP43 (growth associated protein 43)
- PDHA1 (pyruvate dehydrogenase E1 subunit alpha 1)
- DCX (doublecortin)
- SAMHD1 (SAM and HD domain containing deoxynucleoside triphosphate triphosphohydrolase 1)
- IL1A (interleukin 1 alpha)
- STK11 (serine/threonine kinase 11)
- PRKCB (protein kinase C beta)
- VASP (vasodilator stimulated phosphoprotein)
- MAP2K1 (mitogen-activated protein kinase kinase 1)
- MAP2K4 (mitogen-activated protein kinase kinase 4)
- CAMK2A (calcium/calmodulin dependent protein kinase II alpha)
- HMGN2 (high mobility group nucleosomal binding domain 2)
- DNM1 (dynamin 1)
- PGR (progesterone receptor)
- PRKRA (protein activator of interferon induced protein kinase EIF2AK2)
- GRIA1 (glutamate ionotropic receptor AMPA type subunit 1)
- ATP1A1 (ATPase Na+/K+ transporting subunit alpha 1)
- TH (tyrosine hydroxylase)
- SRC (SRC proto-oncogene, non-receptor tyrosine kinase)
- LGALS3 (galectin 3)
- FLNA (filamin A)
- SYN1 (synapsin I)
- PPP1CA (protein phosphatase 1 catalytic subunit alpha)
- MAP4 (microtubule associated protein 4)
- KCNJ1 (potassium inwardly rectifying channel subfamily J member 1)
- NR3C1 (nuclear receptor subfamily 3 group C member 1)
- INSR (insulin receptor)
- SLC12A2 (solute carrier family 12 member 2)
- GNA11 (G protein subunit alpha 11)

Set: 32p
